Gene list: HP_BICARBONATURIA
Species: Homo sapiens
Database: MSigDB 2026.2.Hs, Human Phenotype Ontology
Description: Bicarbonaturia. Abnormally increased concentration of hydrogencarbonate in the urine. [https://orcid.org/0000-0002-0736-9199]
Exact source: HP:0003646

Members (6):
ALDOB EHHADH GATM NDUFAF6 OCRL SLC34A1
